# melatonin receptor activity (GO:0008502)

Organism: Homo sapiens
Source: miEAA, GO Annotations indirect mature

microRNAs (16):
- hsa-miR-204-5p
- hsa-miR-211-5p
- hsa-miR-26b-5p
- hsa-miR-335-5p
- hsa-miR-3606-3p
- hsa-miR-3675-3p
- hsa-miR-4282
- hsa-miR-4446-5p
- hsa-miR-4684-5p
- hsa-miR-4755-5p
- hsa-miR-5006-3p
- hsa-miR-513a-3p
- hsa-miR-513c-3p
- hsa-miR-519d-5p
- hsa-miR-623
- hsa-miR-6771-3p
